embryonic ventral nervous system
Drosophila melanogaster, FlyBase phenotype annotations (phenotypic class, or the anatomical structure affected)

Genes whose perturbation gives this phenotype (1):
- exex (extra-extra): exex<KK30> PMID:12123607
